Organism: Homo sapiens
Source: Probes & Drugs

Targets (12):
- SLC6A3 (solute carrier family 6 member 3): biochemical pActivity 5.21; cellular pActivity 5.21
- GRIN2B (glutamate ionotropic receptor NMDA type subunit 2B): inhibitor
- HTR2C (5-hydroxytryptamine receptor 2C): biochemical pActivity 6.23
- GRIN3B (glutamate ionotropic receptor NMDA type subunit 3B): inhibitor
- GRIN3A (glutamate ionotropic receptor NMDA type subunit 3A): inhibitor
- GRIN2A (glutamate ionotropic receptor NMDA type subunit 2A): inhibitor
- GRIN2C (glutamate ionotropic receptor NMDA type subunit 2C): inhibitor
- GRIN2D (glutamate ionotropic receptor NMDA type subunit 2D): inhibitor
- SLC6A4 (solute carrier family 6 member 4): inhibitor; biochemical pActivity 7.3; cellular pActivity 7.24; drug target
- SLC6A2 (solute carrier family 6 member 2): biochemical pActivity 7.0; cellular pActivity 7.52
- CYP2D6 (cytochrome P450 family 2 subfamily D member 6 (gene/pseudogene)): biochemical pActivity 4.5
- GRIN1 (glutamate ionotropic receptor NMDA type subunit 1): inhibitor

Compound: MILNACIPRAN
